Organism: Homo sapiens
Source: CellMarker 2.0
Tissue: Lateral ganglionic eminence
Condition: normal

Marker genes (1):
- SLC22A16 (solute carrier family 22 member 16): reported as OCT6; experiment (PMID 33958447)

Cell type: pre-MSN(medium spiny neuron), Lateral ganglionic eminence
Papers: The coding and long noncoding single-cell atlas of the developing human fetal striatum. Science (New York, N.Y.) 2021 (PMID 33958447)
